Gene set: ndufb7
Species: Homo sapiens
Database: Harmonizome dataset GeneRIF Biological Term Annotations
Description: NADH dehydrogenase (ubiquinone) 1 beta subcomplex, 7, 18kDa. The protein encoded by this gene is a subunit of the multisubunit NADH:ubiquinone oxidoreductase (complex I). Mammalian complex I is composed of 45 different subunits. It is located at the mitochondrial inner membrane. This protein has NADH dehydrogenase activity and oxidoreductase activity. It transfers electrons from NADH to the respiratory chain. The immediate electron acceptor for the enzyme is believed to be ubiquinone. [provided by RefSeq, Jul 2008] (NCBI Entrez Gene Database, 4713)
Set type: biological term
Association: gene-biological term associations from literature-supported statements describing functions of genes
Measurement: association by literature curation

Genes (2):
NDUFA8 NDUFB7
